Organism: Canis lupus familiaris
Source: Gene Ontology annotations
Aspect: molecular function
Evidence codes: IEA electronic annotation

Genes annotated directly: enables, IEA (9):
- GOT1
- GPT
- TAT (tyrosine aminotransferase)
- AADAT (aminoadipate aminotransferase)
- GOT2
- AGXT (alanine--glyoxylate and serine--pyruvate aminotransferase)
- OAT (ornithine aminotransferase)
- LOC119868948 (ornithine aminotransferase, mitochondrial)
- GPT2

Further genes annotated to more specific terms (11):
- A0A8I3MXI0
- ABAT (4-aminobutyrate aminotransferase)
- AGXT2 (alanine--glyoxylate aminotransferase 2)
- BCAT1
- BCAT2
- CISD1 (CDGSH iron sulfur domain 1)
- GFPT1
- GFPT2
- KYAT1 (kynurenine aminotransferase 1)
- KYAT3 (kynurenine aminotransferase 3)
- PSAT1 (phosphoserine aminotransferase 1)

GO term: transaminase activity
Catalysis of the transfer of an amino group to an acceptor, usually a 2-oxo acid.
Identifier: GO:0008483
Synonyms: aminotransferase activity
Parent terms: is a transferase activity, transferring nitrogenous groups
Child terms with annotated genes: L-ornithine transaminase activity (2); O-phospho-L-serine:2-oxoglutarate transaminase activity (1); L-kynurenine:2-oxoglutarate transaminase activity (3); 4-aminobutyrate:2-oxoglutarate transaminase activity (1); (S)-3-amino-2-methylpropionate:2-oxoglutarate transaminase activity (1); (R)-3-amino-2-methylpropionate:pyruvate transaminase activity (1); L-kynurenine:glyoxylate transaminase activity (2); L-2-aminoadipate:2-oxoglutarate transaminase activity (1); (2S)-2-aminobutanoate:2-oxoglutarate transaminase activity (1); amino acid transaminase activity (15)
